Organism: Caenorhabditis elegans
Source: WormEnrichr library PPI Hubs BioGRID 2018
Set type: interaction partners of the named gene

Genes (12):
- pas-2 (Proteasome subunit alpha type-2)
- pas-7 (Proteasome subunit alpha type-3)
- C56C10.7 (putative trafficking protein particle complex subunit 13 homolog)
- mpk-1 (Mitogen-activated protein kinase mpk-1)
- elb-1 (Ubiquitin-like domain-containing protein)
- arrd-13 (Arrestin C-terminal-like domain-containing protein)
- gst-36 (putative glutathione S-transferase gst-36)
- inso-1 (BTB domain-containing protein)
- mksr-2 (B9 domain-containing protein 2)
- cfim-1 (Cleavage and polyadenylation specificity factor subunit 5)
- rpy-1 (43 kDa receptor-associated protein of the synapse homolog)
- gei-4 (BZIP domain-containing protein)

Gene list: Y42H9AR.1
